Organism: Rattus norvegicus
Source: miEAA, GO Annotations indirect mature

microRNAs (2):
- rno-miR-378a-3p
- rno-miR-378a-5p

microRNA set: stress response to metal ion (GO:0097501)
